# PMC3661531-pone.0064691.s006.xlsx-Sheet1-Table S6 Transcripts Functioning In NRF2 Mediated Oxidative Stress Response Pathway Regulated By DUX4 In RD Cells DUX4

Organism: Homo sapiens
Source: Enrichr library Rummagene transcription factors
Set type: gene sets mined from supplementary tables of open-access papers
Resource: https://rummagene.com/

Genes (31):
ACTC1 BACH1 CBR1 DNAJB2 DNAJB9 FOS FOSL1 FTH1 GCLM GSK3B GSTM3 HERPUD1 HSPB8 JUN MAF MAFF MAFG MAFK MAP2K3 MAP2K5 MGST2 NQO1 NQO2 NRAS PRKCA
PRKCQ PRKD1 RAF1 RBX1 RRAS2 SOD2

Study: PMC3661531
